# anterior crista primordium

Organism: Danio rerio
Source: ZFIN single-gene phenotypes, by affected structure or process
Aspect: zebrafish anatomy

Is an otic epithelium that will mature into the anterior crista.

Genes whose perturbation gives this phenotype (5):
- eya1 (EYA transcriptional coactivator and phosphatase 1): (aplastic) eya1<tp85b/tp85b> ZDB-PUB-970210-20; (aplastic) eya1<to15b/to15b> ZDB-PUB-970210-20
- igf1ra (insulin like growth factor 1a receptor): (aplastic) WT + MO1-igf1ra + MO2-igf1ra ZDB-PUB-060531-4
- igf1rb (insulin like growth factor 1b receptor): (aplastic) WT + MO1-igf1rb + MO2-igf1rb ZDB-PUB-060531-4
- kei: (morphology) kei<tj229f/tj229f> ZDB-PUB-970210-20; (morphology) kei<ts276e/ts276e> ZDB-PUB-970210-20; (morphology) kei<tb213b/tb213b> ZDB-PUB-970210-20
- tbx1 (T-box transcription factor 1): (aplastic) tbx1<tm208/tm208> ZDB-PUB-001017-2; (aplastic) tbx1<tm208/tm208> ZDB-PUB-970210-20; (aplastic) tbx1<tu285/tu285> ZDB-PUB-001017-2; 1 more

Identifier: ZFA:0000468
Synonyms: anterior crista primordia
Parent terms: is a anatomical entity; is a otic epithelium; part of anterior semicircular canal
